Organism: Homo sapiens
Source: Enrichr library Rummagene signatures
Set type: gene sets mined from supplementary tables of open-access papers
Resource: https://rummagene.com/

Labelled up (15):
- DMBT1 (deleted in malignant brain tumors 1)
- SYCE1 (synaptonemal complex central element protein 1)
- FUT1 (fucosyltransferase 1 (H blood group))
- ISG15 (ISG15 ubiquitin like modifier)
- SLC6A14 (solute carrier family 6 member 14)
- RGS5 (regulator of G protein signaling 5)
- WFDC1 (WAP four-disulfide core domain 1)
- LILRA5 (leukocyte immunoglobulin like receptor A5)
- SERPINB8 (serpin family B member 8)
- CRYBA4 (crystallin beta A4)
- CLEC6A (C-type lectin domain containing 6A)
- HHIPL2 (HHIP like 2)
- THBS1 (thrombospondin 1)
- CCS (copper chaperone for superoxide dismutase)
- ACADSB (acyl-CoA dehydrogenase short/branched chain)

Gene list: PMC2949829-1746-6148-6-44-S1.XLS-OS Vs All CTR-Genes Up-Regulated In PO Treated Animals Compared Versus All Controls All CTR
Study: PMC2949829
